Organism: Rattus norvegicus
Source: Rat Genome Database disease ontology annotations
Evidence codes: ISO sequence orthology

Genes annotated directly (1):
- Col2a1 (collagen type II alpha 1 chain): ISO from CTD; ISO from OMIM; ISO from ClinVar PMID:10372559

Disease: Osteoarthritis with Mild Chondrodysplasia
Identifier: DOID:9001210
Synonyms: Namaqualand hip dysplasia; NHD; OSCDP; SPONDYLOEPIPHYSEAL DYSPLASIA, NAMAQUALAND TYPE
Parent terms: is a osteochondrodysplasia; is a osteoarthritis
